Familial lipoprotein lipase deficiency ORPHA:309015
Homo sapiens, Enrichr library Orphanet Augmented 2021

Set type: genes associated with a disease
Resource: http://www.orphadata.org/

Genes (101):
FGD5, CADM3, GFRA2, ADCYAP1R1, GPIHBP1, S100B, PPP1R1A, IGSF21, VSIG4, KDR, CNTFR, ITGA7, FABP4, SCN4B, MS4A4A, ADGRB3, DTNA, AQP1, SLC35F1, MRC1, TIMP4, VWF, PREX2, EDNRB, PTGDS,
GGTA1P, C1QB, TDRD6, RAMP3, SLC1A3, ADGRF5, RASL12, MRAS, C1QA, FXYD6, ITGA9, TREM2, ACTN2, FABP3, FPR3, LGI2, ATP1B2, EPB41L3, ADGRL3, PLXDC2, PLP1, SDC2, FLT1, CNRIP1, NDRG2,
SPP1, SORBS1, C14orf180, TMEM176B, NTRK2, ZNF366, FHL5, SLC6A1, A2M, ACKR1, CDH5, GUCY1A2, ZNF521, CHRDL1, ATP1A2, ANOS1, RNASE1, COX4I2, APOE, C1QC, STAB1, ANO5, PDE2A, KCNIP1, CCL18,
PCDH17, SMOC2, ARHGAP20, GAS7, PDK4, MAPK4, TMEM132C, APLNR, DOCK4, PMP22, PDZRN4, RAMP2, LPL, KCNA5, KCNA2, SPARCL1, NPR1, FOLR2, RTN1, SIGLEC1, SLCO2B1, NCAM1, RXRG, SLCO1C1, GJA4,
OLFML2B
